Organism: Danio rerio
Source: ZFIN single-gene phenotypes, by affected structure or process
Aspect: molecular function

Genes whose perturbation gives this phenotype (1):
- abcb4 (ATP binding cassette subfamily B member 4): (decreased process quality) WT + MO2-abcb4 ZDB-PUB-130710-16; (decreased process quality) WT + MO1-abcb4 ZDB-PUB-130710-16

Phenotype: efflux transmembrane transporter activity
Enables the transfer of a specific substance or related group of substances from the inside of the cell to the outside of the cell across a membrane.
Identifier: GO:0015562
Synonyms: efflux permease activity; efflux transporter activity
Parent terms: is a transmembrane transporter activity
